Heart - Left Ventricle Female 60-69
Homo sapiens, Enrichr library GTEx Tissues V8 2023

Set type: genes expressed above or below average in a tissue or tissue sample
Resource: https://gtexportal.org/home/

Up-regulated or higher (100):
- BSG (basigin (Ok blood group))
- MYZAP (myocardial zonula adherens protein)
- PPM1K (protein phosphatase, Mg2+/Mn2+ dependent 1K)
- POPDC2 (popeye domain cAMP effector 2)
- UQCRC1 (ubiquinol-cytochrome c reductase core protein 1)
- NDUFA1 (NADH:ubiquinone oxidoreductase subunit A1)
- SGCG (sarcoglycan gamma)
- KLHL31 (kelch like family member 31)
- HRC (histidine rich calcium binding protein)
- MFN2 (mitofusin 2)
- CSDC2 (cold shock domain containing C2)
- LSMEM2 (leucine rich single-pass membrane protein 2)
- TCF15 (transcription factor 15)
- CRYAB (crystallin alpha B)
- HSPB7 (heat shock protein family B (small) member 7)
- PLCXD3 (phosphatidylinositol specific phospholipase C X domain containing 3)
- RBM20 (RNA binding motif protein 20)
- ITGB1BP2 (integrin subunit beta 1 binding protein 2)
- ACTC1 (actin alpha cardiac muscle 1)
- DDO (D-aspartate oxidase)
- MYH7 (myosin heavy chain 7)
- COX5A (cytochrome c oxidase subunit 5A)
- BZW2 (basic leucine zipper and W2 domains 2)
- XPR1 (xenotropic and polytropic retrovirus receptor 1)
- FGF18 (fibroblast growth factor 18)
- TNNT2 (troponin T2, cardiac type)
- SCN5A (sodium voltage-gated channel alpha subunit 5)
- COQ10A (coenzyme Q10A)
- COX7A1 (cytochrome c oxidase subunit 7A1)
- MTUS2 (microtubule associated scaffold protein 2)
- SMCO1 (single-pass membrane protein with coiled-coil domains 1)
- PKP2 (plakophilin 2)
- TECRL (trans-2,3-enoyl-CoA reductase like)
- DECR1 (2,4-dienoyl-CoA reductase 1)
- NEBL (nebulette)
- SMPX (small muscle protein X-linked)
- RD3L (RD3 like)
- MDH1 (malate dehydrogenase 1)
- HSPB3 (heat shock protein family B (small) member 3)
- PLN (phospholamban)
- CHCHD10 (coiled-coil-helix-coiled-coil-helix domain containing 10)
- CCDC141 (coiled-coil domain containing 141)
- TNNI3 (troponin I3, cardiac type)
- FHL2 (four and a half LIM domains 2)
- TMEM182 (transmembrane protein 182)
- DAND5 (DAN domain BMP antagonist family member 5)
- BCO2 (beta-carotene oxygenase 2)
- SLC4A3 (solute carrier family 4 member 3)
- MYLK3 (myosin light chain kinase 3)
- CASQ2 (calsequestrin 2)
- B3GALT2 (beta-1,3-galactosyltransferase 2)
- ANKRD1 (ankyrin repeat domain 1)
- SLC8A1 (solute carrier family 8 member A1)
- MT1HL1 (metallothionein 1H like 1)
- COX6A2 (cytochrome c oxidase subunit 6A2)
- S100A1 (S100 calcium binding protein A1)
- CSRP3 (cysteine and glycine rich protein 3)
- SLC25A4 (solute carrier family 25 member 4)
- NDUFAB1 (NADH:ubiquinone oxidoreductase subunit AB1)
- MYL2 (myosin light chain 2)
- SLC25A30 (solute carrier family 25 member 30)
- NKX2-5 (NK2 homeobox 5)
- CDH2 (cadherin 2)
- MYL3 (myosin light chain 3)
- TPM1 (tropomyosin 1)
- SLC41A1 (solute carrier family 41 member 1)
- LRRC10 (leucine rich repeat containing 10)
- OGDH (oxoglutarate dehydrogenase)
- MYOZ2 (myozenin 2)
- TNNI3K (TNNI3 interacting kinase)
- CPT1B (carnitine palmitoyltransferase 1B)
- HACD1 (3-hydroxyacyl-CoA dehydratase 1)
- NMRK2 (nicotinamide riboside kinase 2)
- PDHA1 (pyruvate dehydrogenase E1 subunit alpha 1)
- FABP3 (fatty acid binding protein 3)
- SDHA (succinate dehydrogenase complex flavoprotein subunit A)
- MYBPC3 (myosin binding protein C3)
- COX7B (cytochrome c oxidase subunit 7B)
- SMYD1 (SET and MYND domain containing 1)
- FITM2 (fat storage inducing transmembrane protein 2)
- MLYCD (malonyl-CoA decarboxylase)
- EIF1B (eukaryotic translation initiation factor 1B)
- SMYD2 (SET and MYND domain containing 2)
- ASB18 (ankyrin repeat and SOCS box containing 18)
- MAPKAPK3 (MAPK activated protein kinase 3)
- MPC1 (mitochondrial pyruvate carrier 1)
- RYR2 (ryanodine receptor 2)
- CKMT2 (creatine kinase, mitochondrial 2)
- TENM2 (teneurin transmembrane protein 2)
- SYNPO2L (synaptopodin 2 like)
- HHATL (hedgehog acyltransferase like)
- MYOM2 (myomesin 2)
- UQCRQ (ubiquinol-cytochrome c reductase complex III subunit VII)
- FHOD3 (formin homology 2 domain containing 3)
- SRL (sarcalumenin)
- IGSF5 (immunoglobulin superfamily member 5)
- GJA3 (gap junction protein alpha 3)
- NDUFS6 (NADH:ubiquinone oxidoreductase subunit S6)
- PDE1C (phosphodiesterase 1C)
- MYH7B (myosin heavy chain 7B)
